Organism: Xenopus laevis
Source: Alliance of Genome Resources disease annotations
Evidence codes: IEA electronic annotation

Associated genes (142):
- fabp4.S (fatty acid binding protein 4, adipocyte S homeolog): marker via orthology, IEA based on FABP4 (Hsa)
- tnf.S (tumor necrosis factor S homeolog): implicated via orthology, IEA based on TNF (Hsa)
- faslg.L (Fas ligand L homeolog): implicated via orthology, IEA based on FASLG (Hsa)
- serpinf2.S (serpin peptidase inhibitor, clade F (alpha-2 antiplasmin, pigment epithelium derived factor), member 2 S homeolog): marker via orthology, IEA based on SERPINF2 (Hsa)
- f2r.L (coagulation factor 2 (thrombin) receptor L homeolog): marker via orthology, IEA based on F2R (Hsa)
- ephx1.L (epoxide hydrolase 1, microsomal (xenobiotic) L homeolog): implicated via orthology, IEA based on EPHX1 (Hsa)
- trpv5.L (transient receptor potential cation channel, subfamily V, member 5 L homeolog): marker via orthology, IEA based on TRPV5 (Hsa)
- serpinf2.L (serpin peptidase inhibitor, clade F (alpha-2 antiplasmin, pigment epithelium derived factor), member 2 L homeolog): marker via orthology, IEA based on SERPINF2 (Hsa)
- eng.L (endoglin L homeolog): marker via orthology, IEA based on ENG (Hsa)
- acvr2b.L (activin A receptor type 2B L homeolog): marker via orthology, IEA based on ACVR2B (Hsa)
- hif1a.S (hypoxia inducible factor 1 subunit alpha S homeolog): marker via orthology, IEA based on HIF1A (Hsa)
- gata2.S (GATA binding protein 2 S homeolog): marker via orthology, IEA based on GATA2 (Hsa)
- flt1.S (fms-related tyrosine kinase 1 S homeolog): implicated via orthology, IEA based on FLT1 (Hsa)
- ptpn2.L (protein tyrosine phosphatase, non-receptor type 2 L homeolog): marker via orthology, IEA based on PTPN2 (Hsa)
- cd40.L (CD40 molecule, TNF receptor superfamily member 5 L homeolog): marker via orthology, IEA based on CD40 (Hsa)
- gatm.S (glycine amidinotransferase (L-arginine:glycine amidinotransferase) S homeolog): marker via orthology, IEA based on GATM (Hsa)
- hsd11b1.S (hydroxysteroid (11-beta) dehydrogenase 1 S homeolog): implicated via orthology, IEA based on HSD11B1 (Hsa)
- itpr2.L (inositol 1,4,5-trisphosphate receptor, type 2 L homeolog): marker via orthology, IEA based on ITPR2 (Hsa)
- fabp4.L (fatty acid binding protein 4, adipocyte L homeolog): marker via orthology, IEA based on FABP4 (Hsa)
- robo1.S (roundabout guidance receptor 1 S homeolog): marker via orthology, IEA based on ROBO1 (Hsa)
- crebbp.L (CREB binding protein L homeolog): marker via orthology, IEA based on CREBBP (Hsa)
- ebag9.L (estrogen receptor binding site associated, antigen, 9 L homeolog): marker via orthology, IEA based on EBAG9 (Hsa)
- uts2.L (urotensin 2 L homeolog): marker via orthology, IEA based on UTS2 (Hsa)
- f2.L (coagulation factor II, thrombin L homeolog): implicated via orthology, IEA based on F2 (Hsa)
- gpx3.L (glutathione peroxidase 3 L homeolog): marker via orthology, IEA based on GPX3 (Hsa)
- entpd1.L (ectonucleoside triphosphate diphosphohydrolase 1 L homeolog): marker via orthology, IEA based on ENTPD1 (Hsa)
- rbp4.S (retinol binding protein 4 S homeolog): marker via orthology, IEA based on RBP4 (Hsa)
- gata2.L (GATA binding protein 2 L homeolog): marker via orthology, IEA based on GATA2 (Hsa)
- ephx1.S (epoxide hydrolase 1, microsomal (xenobiotic) S homeolog): implicated via orthology, IEA based on EPHX1 (Hsa)
- ccn3.S (cellular communication network factor 3 S homeolog): marker via orthology, IEA based on CCN3 (Hsa)
- ebag9.S (estrogen receptor binding site associated, antigen, 9 S homeolog): marker via orthology, IEA based on EBAG9 (Hsa)
- iscu.L (iron-sulfur cluster assembly enzyme L homeolog): marker via orthology, IEA based on ISCU (Hsa)
- gpx4.S (glutathione peroxidase 4 S homeolog): marker via orthology, IEA based on GPX4 (Hsa)
- iscu.S (iron-sulfur cluster assembly enzyme S homeolog): marker via orthology, IEA based on ISCU (Hsa)
- ryr3.L (ryanodine receptor 3 L homeolog): marker via orthology, IEA based on RYR3 (Hsa)
- gpx1.S (glutathione peroxidase 1 S homeolog): marker via orthology, IEA based on GPX1 (Hsa)
- corin.S (corin, serine peptidase S homeolog): implicated via orthology, IEA based on CORIN (Hsa)
- gpx1.L (glutathione peroxidase 1 L homeolog): marker via orthology, IEA based on GPX1 (Hsa)
- pecam1.S (platelet and endothelial cell adhesion molecule 1 S homeolog): implicated via orthology, IEA based on PECAM1 (Hsa)
- epas1.S (endothelial PAS domain protein 1 S homeolog): marker via orthology, IEA based on EPAS1 (Hsa)
- f2.S (coagulation factor II, thrombin S homeolog): implicated via orthology, IEA based on F2 (Hsa)
- vegfa.L (vascular endothelial growth factor A L homeolog): implicated via orthology, IEA based on VEGFA (Hsa)
- gstp1.L (glutathione S-transferase pi 1 L homeolog): implicated via orthology, IEA based on GSTP1 (Hsa)
- dab2ip.S (DAB2 interacting protein S homeolog): marker via orthology, IEA based on DAB2IP (Hsa)
- mmp9.2.S (matrix metallopeptidase 9 gene 2 S homeolog): marker via orthology, IEA based on MMP9 (Hsa)
- gamt.S (guanidinoacetate N-methyltransferase S homeolog): marker via orthology, IEA based on GAMT (Hsa)
- hnf1a.S (HNF1 homeobox A S homeolog): implicated via orthology, IEA based on HNF1A (Hsa)
- cyp24a1.L (cytochrome P450 family 24 subfamily A member 1 L homeolog): marker via orthology, IEA based on CYP24A1 (Hsa)
- edn2.S (endothelin 2 S homeolog): marker via orthology, IEA based on EDN2 (Hsa)
- corin.L (corin, serine peptidase L homeolog): implicated via orthology, IEA based on CORIN (Hsa)
- rbp4.L (retinol binding protein 4 L homeolog): marker via orthology, IEA based on RBP4 (Hsa)
- crebbp.S (CREB binding protein S homeolog): marker via orthology, IEA based on CREBBP (Hsa)
- mmp2.S (matrix metallopeptidase 2 S homeolog): marker via orthology, IEA based on MMP2 (Hsa)
- gsn.L (gelsolin L homeolog): marker via orthology, IEA based on GSN (Hsa)
- vdr.L (vitamin D receptor L homeolog): marker via orthology, IEA based on VDR (Hsa)
- kiss1.S (kisspeptin S homeolog): marker via orthology, IEA based on KISS1 (Hsa)
- faslg.S (Fas ligand S homeolog): implicated via orthology, IEA based on FASLG (Hsa)
- cyp27b1.L (cytochrome P450 family 27 subfamily B member 1 L homeolog): marker via orthology, IEA based on CYP27B1 (Hsa)
- cyp2r1.S (cytochrome P450 family 2 subfamily R member 1 S homeolog): marker via orthology, IEA based on CYP2R1 (Hsa)
- serpine1.L (serpin peptidase inhibitor, clade E (nexin, plasminogen activator inhibitor type 1), member 1 L homeolog): marker via orthology, IEA based on SERPINE1 (Hsa)
- cd40lg.L (CD40 ligand (TNF superfamily, member 5, hyper-IgM syndrome) L homeolog): marker via orthology, IEA based on CD40LG (Hsa)
- itpr1.S (inositol 1,4,5-trisphosphate receptor type 1 S homeolog): marker via orthology, IEA based on ITPR1 (Hsa)
- calb1.S (calbindin 1 S homeolog): marker via orthology, IEA based on CALB1 (Hsa)
- gamt.L (guanidinoacetate N-methyltransferase L homeolog): marker via orthology, IEA based on GAMT (Hsa)
- atp2b1.S (ATPase, Ca++ transporting, plasma membrane 1 S homeolog): marker via orthology, IEA based on ATP2B1 (Hsa)
- clu.L (clusterin L homeolog): implicated via orthology, IEA based on CLU (Hsa)
- kcnn4.L (potassium channel, calcium activated intermediate/small conductance subfamily N alpha, member 4 L homeolog): marker via orthology, IEA based on KCNN4 (Hsa)
- tnf.L (tumor necrosis factor L homeolog): implicated via orthology, IEA based on TNF (Hsa)
- esr2.L (estrogen receptor 2 L homeolog): implicated via orthology, IEA based on ESR2 (Hsa)
- cyp2j2.L (cytochrome P450 family 2 subfamily J member 2 L homeolog): marker via orthology, IEA based on CYP2J2 (Hsa)
- cyp24a1.S (cytochrome P450 family 24 subfamily A member 1 S homeolog): marker via orthology, IEA based on CYP24A1 (Hsa)
- cubn.L (cubilin L homeolog): marker via orthology, IEA based on CUBN (Hsa)
- erbb2.L (erb-b2 receptor tyrosine kinase 2 L homeolog): marker via orthology, IEA based on ERBB2 (Hsa)
- ogg1.L (8-oxoguanine DNA glycosylase L homeolog): marker via orthology, IEA based on OGG1 (Hsa)
- robo1.L (roundabout guidance receptor 1 L homeolog): marker via orthology, IEA based on ROBO1 (Hsa)
- ryr3.S (ryanodine receptor 3 S homeolog): marker via orthology, IEA based on RYR3 (Hsa)
- slc2a1.L (solute carrier family 2 (facilitated glucose transporter), member 1 L homeolog): marker via orthology, IEA based on SLC2A1 (Hsa)
- dab2ip.L (DAB2 interacting protein L homeolog): marker via orthology, IEA based on DAB2IP (Hsa)
- robo4.L (roundabout guidance receptor 4 L homeolog): marker via orthology, IEA based on ROBO4 (Hsa)
- cyp2r1.L (cytochrome P450 family 2 subfamily R member 1 L homeolog): marker via orthology, IEA based on CYP2R1 (Hsa)
- proc.L (protein C, inactivator of coagulation factors Va and VIIIa L homeolog): implicated via orthology, IEA based on PROC (Hsa)
- cd40.S (CD40 molecule, TNF receptor superfamily member 5 S homeolog): marker via orthology, IEA based on CD40 (Hsa)
- f3.S (coagulation factor III (thromboplastin, tissue factor) S homeolog): marker via orthology, IEA based on F3 (Hsa)
- itpr1.L (inositol 1,4,5-trisphosphate receptor type 1 L homeolog): marker via orthology, IEA based on ITPR1 (Hsa)
- alb.L (albumin L homeolog): marker via orthology, IEA based on ALB (Hsa)
- acvr2b.S (activin A receptor type 2B S homeolog): marker via orthology, IEA based on ACVR2B (Hsa)
- f3.L (coagulation factor III (thromboplastin, tissue factor) L homeolog): marker via orthology, IEA based on F3 (Hsa)
- f2r.S (coagulation factor 2 (thrombin) receptor S homeolog): marker via orthology, IEA based on F2R (Hsa)
- arid1a.L (AT-rich interaction domain 1A L homeolog): marker via orthology, IEA based on ARID1A (Hsa)
- cyp27b1.S (cytochrome P450 family 27 subfamily B member 1 S homeolog): marker via orthology, IEA based on CYP27B1 (Hsa)
- pdcd1.S (programmed cell death 1 S homeolog): marker via orthology, IEA based on PDCD1 (Hsa)
- pecam1.L (platelet and endothelial cell adhesion molecule 1 L homeolog): implicated via orthology, IEA based on PECAM1 (Hsa)
- mmp9.2.L (matrix metallopeptidase 9 gene 2 L homeolog): marker via orthology, IEA based on MMP9 (Hsa)
- serpina1.L (serpin peptidase inhibitor, clade A (alpha-1 antiproteinase, antitrypsin), member 1 L homeolog): marker via orthology, IEA based on SERPINA1 (Hsa)
- akr1c3.L (aldo-keto reductase family 1, member C3 L homeolog): marker via orthology, IEA based on AKR1C3 (Hsa)
- hsd11b1.L (hydroxysteroid (11-beta) dehydrogenase 1 L homeolog): implicated via orthology, IEA based on HSD11B1 (Hsa)
- serpine1.S (serpin peptidase inhibitor, clade E (nexin, plasminogen activator inhibitor type 1), member 1 S homeolog): marker via orthology, IEA based on SERPINE1 (Hsa)
- ace.L (angiotensin I converting enzyme L homeolog): implicated via orthology, IEA based on ACE (Hsa)
- gatm.L (glycine amidinotransferase (L-arginine:glycine amidinotransferase) L homeolog): marker via orthology, IEA based on GATM (Hsa)
- add1.S (adducin 1 S homeolog): marker via orthology, IEA based on ADD1 (Hsa)
- entpd1.S (ectonucleoside triphosphate diphosphohydrolase 1 S homeolog): marker via orthology, IEA based on ENTPD1 (Hsa)
- proc.S (protein C, inactivator of coagulation factors Va and VIIIa S homeolog): implicated via orthology, IEA based on PROC (Hsa)
- flt1.L (fms-related tyrosine kinase 1 L homeolog): implicated via orthology, IEA based on FLT1 (Hsa)
- stox1.S (storkhead box 1 S homeolog): implicated via orthology, IEA based on STOX1 (Hsa)
- ccn3.L (cellular communication network factor 3 L homeolog): marker via orthology, IEA based on CCN3 (Hsa)
- agt.S (angiotensinogen S homeolog): implicated via orthology, IEA based on AGT (Hsa)
- stox1.L (storkhead box 1 L homeolog): implicated via orthology, IEA based on STOX1 (Hsa)
- add1.L (adducin 1 L homeolog): marker via orthology, IEA based on ADD1 (Hsa)
- epas1.L (endothelial PAS domain protein 1 L homeolog): marker via orthology, IEA based on EPAS1 (Hsa)
- f5.L (coagulation factor V (proaccelerin, labile factor) L homeolog): implicated via orthology, IEA based on F5 (Hsa)
- ren.S (renin S homeolog): marker via orthology, IEA based on REN (Hsa)
- erbb2.S (erb-b2 receptor tyrosine kinase 2 S homeolog): marker via orthology, IEA based on ERBB2 (Hsa)
- mhc1-uaa.L (major histocompatibility complex, class I, UA alpha chain L homeolog): implicated via orthology, IEA based on HLA-A (Hsa)
- slc2a1.S (solute carrier family 2 (facilitated glucose transporter), member 1 S homeolog): marker via orthology, IEA based on SLC2A1 (Hsa)
- serpina1.S (serpin peptidase inhibitor, clade A (alpha-1 antiproteinase, antitrypsin), member 1 S homeolog): marker via orthology, IEA based on SERPINA1 (Hsa)
- atp2b3.L (ATPase, Ca++ transporting, plasma membrane 3 L homeolog): marker via orthology, IEA based on ATP2B3 (Hsa)
- gpx4.L (glutathione peroxidase 4 L homeolog): marker via orthology, IEA based on GPX4 (Hsa)
- robo4.S (roundabout guidance receptor 4 S homeolog): marker via orthology, IEA based on ROBO4 (Hsa)
- vdr.S (vitamin D receptor S homeolog): marker via orthology, IEA based on VDR (Hsa)
- trpv6.L (transient receptor potential cation channel, subfamily V, member 6 L homeolog): marker via orthology, IEA based on TRPV6 (Hsa)
- ptpn2.S (protein tyrosine phosphatase, non-receptor type 2 S homeolog): marker via orthology, IEA based on PTPN2 (Hsa)
- ryr1.S (ryanodine receptor 1 (skeletal) S homeolog): marker via orthology, IEA based on RYR1 (Hsa)
- hif1a.L (hypoxia inducible factor 1 subunit alpha L homeolog): marker via orthology, IEA based on HIF1A (Hsa)
- calb1.L (calbindin 1 L homeolog): marker via orthology, IEA based on CALB1 (Hsa)
- gsn.S (gelsolin S homeolog): marker via orthology, IEA based on GSN (Hsa)
- mmp9.S (matrix metallopeptidase 9 gene 1 S homeolog): marker via orthology, IEA based on MMP9 (Hsa)
- arid1a.S (AT-rich interaction domain 1A S homeolog): marker via orthology, IEA based on ARID1A (Hsa)
- atp2b1.L (ATPase, Ca++ transporting, plasma membrane 1 L homeolog): marker via orthology, IEA based on ATP2B1 (Hsa)
- vegfa.S (vascular endothelial growth factor A S homeolog): implicated via orthology, IEA based on VEGFA (Hsa)
- alb.S (albumin S homeolog): marker via orthology, IEA based on ALB (Hsa)
- atp2b3.S (ATPase, Ca++ transporting, plasma membrane 3 S homeolog): marker via orthology, IEA based on ATP2B3 (Hsa)
- kcnn4.S (potassium channel, calcium activated intermediate/small conductance subfamily N alpha, member 4 S homeolog): marker via orthology, IEA based on KCNN4 (Hsa)
- hnf1a.L (HNF1 homeobox A L homeolog): implicated via orthology, IEA based on HNF1A (Hsa)
- gpx3.S (glutathione peroxidase 3 S homeolog): marker via orthology, IEA based on GPX3 (Hsa)
- uts2.S (urotensin 2 S homeolog): marker via orthology, IEA based on UTS2 (Hsa)
- ryr1.L (ryanodine receptor 1 (skeletal) L homeolog): marker via orthology, IEA based on RYR1 (Hsa)
- agt.L (angiotensinogen L homeolog): implicated via orthology, IEA based on AGT (Hsa)
- pdcd1.L (programmed cell death 1 L homeolog): marker via orthology, IEA based on PDCD1 (Hsa)
- eng.S (endoglin S homeolog): marker via orthology, IEA based on ENG (Hsa)
- fas.S (Fas cell surface death receptor S homeolog): implicated via orthology, IEA based on FAS (Hsa)
- cd40lg.S (CD40 ligand (TNF superfamily, member 5, hyper-IgM syndrome) S homeolog): marker via orthology, IEA based on CD40LG (Hsa)
- gc.S (group-specific component (vitamin D binding protein) S homeolog): marker via orthology, IEA based on GC (Hsa)

Further genes annotated to more specific terms (11):
acvr1.L, acvr1.S, adamts13.L, apex1.L, apex1.S, col4a2.L, col4a2.S, erap1.L, erap1.S, lnpep.L, lnpep.S

Disease: pre-eclampsia
A hypertension occurring during pregnancy characterized by large amounts of protein in the urine (proteinuria) and edema, usually by the last trimester of pregnancy.
Identifier: DOID:10591
Synonyms: edema proteinuria hypertension gestosis; EPH complex; EPH Gestosis; gestational hypertension; hypertension induced by pregnancy; PEE
Parent terms: is a Pregnancy-Induced Hypertension
Child terms with annotated genes: mild pre-eclampsia (2); severe pre-eclampsia (22)
